# ATF7 (activating transcription factor 7)

Organism: Homo sapiens
Source: ChEA3 tissue library, lung
Content: genes co-expressed with the factor in samples of this tissue

Co-expressed genes (300):
SH3BP5, RAI2, CAPN3, RGS5, VWF, KIAA0040, CYP4F24P, FMO2, ZNF512, IMPA1P1, CGNL1, NPNT, RP11-903H12.5, SSPN, F11, RP11-949J7.8, RP11-106M3.2, CCM2L, AC007875.2, AGAP5, LAP3, R3HDM2, VASH1, BMS1P3, SNX1,
C1QTNF7, ADH1B, NKD1, TNS1, CELF6, AGAP13P, RP11-113C12.4, ERMAP, ZFP92, OR8T1P, RP11-184J23.2, NCAPGP2, LMO7, YTHDF3, PLGLA, SELENOP, CYP2G1P, ADH1A, DAAM2, MARF1, GPR146, RP11-141C7.2, MBL1P, PCBP2, OR2A42,
LDB2, OR5E1P, LGALS9, RHOXF1P1, ACR, AC009120.3, BP-2189O9.2, OR5BT1P, NUP210P3, AC004381.8, RP11-481L19.2, CICP14, SIGLEC22P, CHRM1, AC073464.7, RP11-848G14.2, RP11-182J1.14, RP1-172H20.4, RP11-481L19.3, ABCA8, OR10AB1P, SLIT3, OR7E101P, GRIFIN, OR2A1,
CLDN34, RP11-266K4.1, RP11-402G3.5, RP11-403P17.5, SPON1, RP11-231C14.6, RP5-1173I20.1, MED28P8, CYP4A26P, SEMA6A, ENPP7P5, OR5BK1P, RP13-210D15.4, ERG, RP11-303G3.6, RP1-37E16.12, AC007283.4, SPATA20P1, XX-FW81066F1.2, RP11-508N22.9, FAM238A, HCG22, DPYS, RP11-403I13.9, SIGLEC6,
TRIM26BP, AC131097.4, RP11-741G21.1, AC007272.3, LINC02881, COL6A6, GPR79P, DEFB109B, RP13-228J13.10, RP11-131M6.1, PDZK1P1, RP11-248C1.3, ACKR5, RP11-346M5.1, ZSWIM8, CTC-312O10.2, FXYD6-FXYD2, ABI3BP, OR52H2P, GOLGA8M, RP11-84A14.6, RP11-506K19.1, LMCD1, MRPL35P3, RAB44,
LGALS9DP, OR52V1P, BCRP1, SFTA3, RPL23AP34, ITIH4, CALCOCO1, PGBD4P3, EMP2, RP11-586K12.13, OR5BA1P, RP11-686G8.1, HCG9P5, CYBRD1, RP11-690I21.3, TBC1D2B, CCL27, AQP2, FGD5, ANKRD20A17P, FOXS1, COX7BP2, RP11-727A23.8, RP11-23J9.7, RP5-937E21.8,
OR6U2P, GANC, BMS1P21, CTTNBP2NL, ENDOU, PTP4A1P6, RP11-672F9.1, ADGRF5, SPINK7, IFITM4P, NIPA2P1, BP-2171C21.2, REG3G, CTD-2285G11.1, ACSM5P1, RP11-477J21.2, GPAA1P1, GFOD3P, CCDC196, OR6E1P, AC055876.1, RP11-15B24.3, CTC-250P20.2, RP11-343C2.7, RP11-403I13.4,
AC005779.2, PTPRB, CTD-2649C14.1, RP11-123K3.4, ETDB, AGAP4, HSD3BP5, CLIC5, KRT18P60, RP11-702H23.2, AC027682.1, FAM74A3, RP13-210D15.9, SMIM10L2B, RIPOR1, ZBED3, RSU1P3, LYZ, PFN1P4, LIMD1, RP11-644F5.15, BMP5, RP11-419C5.2, RP11-166N6.3, FAM25BP,
RP3-511B24.5, ECM2, RP4-665N4.4, CYYR1, NPR1, C1RL, GBGT1, RP11-274B21.13, ENPP7P7, PZP2P, CLDN18, C14orf180, CD302, RP11-382B18.5, RP11-440I14.4, OR7E47P, PDXDC2P, OOSP1, MBL3P, CLEC19A, SPARCL1, GHRL, RP11-368M16.7, RP11-369J21.13, CREB1,
ZRANB2, FAM25A, AC010547.9, RP11-1281K21.2, SELENON, AL450992.6, FAM151A, AC073135.8, CICP6, TRABD2B, MEF2A, ZNF608, HMGN2P28, OR56B4, SFTPA1, TPBGL, AC093063.2, GJA5, SEC22B, TNS2, TSSK1B, KRTAP5-2, OR2C3, RP11-157L3.6, TAS2R12P,
RP11-605P22.1, CD34, DPPA2P4, IGHE, RP13-644M16.4, ROCK1, NUMB, PLGLB2, MEF2C, LAMP3, RP11-613H2.1, YAP1, ANKRD62P1, SH3D19, RBM6, KRT8P47, UGT2B10, A2M, RP11-100G15.12, RP11-645C24.4, RP11-1305N21.3, AC213203.1, BMS1P4, RP11-346J10.2, HSD3BP4,
IGSF10, RBP5, GS1-124K5.8, PRELP, GLULP5, ANKRD6, ENPP7P4, CSPG4P13, ARHGEF15, DDX17, CYP4F25P, ARMCX4, RP11-576N17.3, MYL3, CSPG4P5, CADM3, CCDC85A, LY6L, MRPS6P2, PDZD2, AC010642.2, AGAP6, GABBR1, RNF186, RP11-752G15.4
